Structure: female-specific neuron
Species: Drosophila melanogaster
Database: Alliance of Genome Resources curated wild-type expression
Description: Neuron of the female that is not found in the male.
Identifier: FBbt:00048240
Parent terms: is a female-specific anatomical entity; is a sexually-dimorphic neuron
Child terms with annotated genes: adult abdominal ventral anterior lateral (female) dsx/Mip neuron (1); adult abdominal ventral anterior medial (female) Mip neuron (1); adult vaginal plate opening descending neuron vpoDN (1); oviposition descending neuron oviDN (1); sensory neuron of female reproductive system (3); adult post-embryonic ventral posterior Ilp7 (female) neuron (3)

Genes expressed here (3):
- Gr28b (Gustatory receptor 28b): (adult stage, in situ reporter) PMID:21870111
- Gr32a (Gustatory receptor 32a): (adult stage, in situ reporter) PMID:21870111
- Gr64c (Gustatory receptor 64c): (adult stage, in situ reporter) PMID:21870111

Further genes annotated to more specific terms (7):
- dsx (doublesex)
- unc-4 (unc-4)
- Mip (Myoinhibiting peptide precursor)
- Ilp7 (Insulin-like peptide 7)
- Abd-B (Abdominal B)
- ppk (pickpocket)
- fru (fruitless)
